# transmembrane signaling receptor activity (GO:0004888)

Organism: Rattus norvegicus
Source: miEAA, GO Annotations indirect mature

microRNAs (3):
- rno-miR-125b-5p
- rno-miR-34a-3p
- rno-miR-34a-5p
